Organism: Homo sapiens
Source: Harmonizome dataset HMDB Metabolites of Enzymes
Set type: metabolite
Association: protein-metabolite associations by manual literature curation
Measurement: association by literature curation

Genes (34):
- APOA1 (apolipoprotein A1)
- APOA4 (apolipoprotein A4)
- APOA5 (apolipoprotein A5)
- APOB (apolipoprotein B)
- APOC3 (apolipoprotein C3)
- APOE (apolipoprotein E)
- CD36 (CD36 molecule (CD36 blood group))
- CEL (carboxyl ester lipase)
- CES1 (carboxylesterase 1)
- CETP (cholesteryl ester transfer protein)
- CPT1A (carnitine palmitoyltransferase 1A)
- CPT1B (carnitine palmitoyltransferase 1B)
- CPT2 (carnitine palmitoyltransferase 2)
- DGAT1 (diacylglycerol O-acyltransferase 1)
- DGAT2 (diacylglycerol O-acyltransferase 2)
- LIPA (lipase A, lysosomal acid type)
- LIPC (lipase C, hepatic type)
- LIPE (lipase E, hormone sensitive type)
- LIPF (lipase F, gastric type)
- LIPG (lipase G, endothelial type)
- LPL (lipoprotein lipase)
- MGLL (monoglyceride lipase)
- MOGAT1 (monoacylglycerol O-acyltransferase 1)
- MOGAT2 (monoacylglycerol O-acyltransferase 2)
- MOGAT3 (monoacylglycerol O-acyltransferase 3)
- MTTP (microsomal triglyceride transfer protein)
- P4HB (prolyl 4-hydroxylase subunit beta)
- PLB1 (phospholipase B1)
- PNLIP (pancreatic lipase)
- PNLIPRP1 (pancreatic lipase related protein 1)
- PNLIPRP2 (pancreatic lipase related protein 2 (gene/pseudogene))
- PNPLA3 (patatin like domain 3, 1-acylglycerol-3-phosphate O-acyltransferase)
- PNPLA4 (patatin like domain 4, phospholipase and triacylglycerol lipase)
- SLC27A1 (solute carrier family 27 member 1)

Gene set: TG(18:3(6Z,9Z,12Z)/24:1(15Z)/18:4(6Z,9Z,12Z,15Z))
Link: http://www.hmdb.ca/metabolites/HMDB53049
